# E4F1

Organism: Homo sapiens
Source: Harmonizome dataset NURSA Protein-Protein Interactions
Set type: interacting protein
Association: protein-protein associations by co-occurrence of proteins in complexes recovered using IP-MS
Measurement: protein complex by immuno-precipitation followed by mass spectrometry

E4F transcription factor 1. The zinc finger protein encoded by this gene is one of several cellular transcription factors whose DNA-binding activities are regulated through the action of adenovirus E1A. A 50-kDa amino-terminal product is generated from the full-length protein through proteolytic cleavage. The protein is differentially regulated by E1A-induced phosphorylation. The full-length gene product represses transcription from the E4 promoter in the absence of E1A, while the 50-kDa form acts as a transcriptional activator in its presence. Alternative splicing results in multiple transcripts encoding different proteins. [provided by RefSeq, Jan 2014] (NCBI Entrez Gene Database, 1877)

Genes (6):
- H2BC3 (H2B clustered histone 3)
- FRYL (FRY like transcription coactivator)
- ERC2 (ELKS/RAB6-interacting/CAST family member 2)
- WNK1 (WNK lysine deficient protein kinase 1)
- MAPRE1 (microtubule associated protein RP/EB family member 1)
- TTC7A (tetratricopeptide repeat domain 7A)

Link: http://www.ncbi.nlm.nih.gov/gene/1877
